# anterior/posterior pattern specification

Organism: Gallus gallus
Source: Gene Ontology annotations
Aspect: biological process
Evidence codes: IBA biological aspect of ancestor; IDA direct assay; IEA electronic annotation; ISS sequence or structural similarity

The regionalization process in which specific areas of cell differentiation are determined along the anterior-posterior axis. The anterior-posterior axis is defined by a line that runs from the head or mouth of an organism to the tail or opposite end of the organism.

Genes annotated directly (4):
- HIPK2 (homeodomain interacting protein kinase 2): involved in, ISS
- LHX1 (LIM homeobox 1): involved in, ISS
- RCJMB04_12m8: involved in, ISS
- SHH (sonic hedgehog): involved in, IDA PMID:8269518

Genes annotated directly: involved in, IBA (25):
A0A8V0XME4 BHLHE40 BHLHE41 HES1 HES5B HES6 HESC HEY1 HEYL HOXA3 HOXA4 HOXA5 HOXA6 HOXA7 HOXA9 HOXB3 HOXB4 HOXB6 HOXB7 HOXB9 HOXC9 HOXD3 HOXD4 HOXD9 LOC107051857

Genes annotated directly: involved in, IEA (4):
- CELSR2 (cadherin EGF LAG seven-pass G-type receptor 2)
- HHEX (hematopoietically expressed homeobox)
- A0A8V0XTP1
- PCSK5 (proprotein convertase subtilisin/kexin type 5)

Further genes annotated to more specific terms (43):
TASOR, CER1, TDRD7, COBL, KRIT1, NKX3-1, NOG, TAF10, TDRD5, EPHA4, SEMA3C, FN1, CDX4A, LDB1, TBX18, TDRD1, DLL1, PRICKLE1, PPP2R3A, MESP2, TCAP, KDM2B, TBXT, PTN, TBX3,
LEFTY1, A0A8V0XX09, LOC121107539, PLD6, CDX1, TDRKH, CDX2, FOXB1, RIPPLY2, HAND2, CRB2, PLXNA2, ATP6AP2, TGFB2, WLS, ZIC3, MESP1, TSKU

Identifier: GO:0009952
Parent terms: is a regionalization
Child terms with annotated genes: somitogenesis (20); anterior/posterior axis specification (25); rostrocaudal neural tube patterning (2); neural plate anterior/posterior regionalization (2)
